GO term: endopeptidase inhibitor activity
Species: Schizosaccharomyces pombe
Database: Gene Ontology annotations
Description: Binds to and stops, prevents or reduces the activity of an endopeptidase.
Identifier: GO:0004866
Parent terms: is a peptidase inhibitor activity; is a endopeptidase regulator activity
Aspect: molecular function
Evidence codes: IBA biological aspect of ancestor; IDA direct assay; IEA electronic annotation; ISS sequence or structural similarity; TAS traceable author statement

Genes annotated directly (3):
- pbi2 (proteinase B inhibitor Pbi2): enables, IDA (has input isp6) PMID:8312388; IBA; IEA
- fub1 (PI31 proteasome inhibitor domain-containing protein): enables, IEA; ISS
- cut2 (securin cut2): enables, TAS (happens during mitotic metaphase; has input cut1; part of negative regulation of mitotic sister chromatid separation) PMID:10651900; TAS (has input cut1) PMID:9635190
